Gene list: pectoral fin fold
Species: Danio rerio
Database: FishEnrichr library Anatomy GeneRIF Predicted zscore
Set type: genes predicted for the term from their co-expression with genes already linked to it

Genes (45):
adgra2 adgrg6 and1 and2 angptl2b boc cdon col12a1a col4a5 col4a6 crabp2a dlx3b dlx4b dlx5a egfl6 fbln1 fbn3 fgf10a fgfr2 fras1 frem1a frem2a frem3 fzd2 gli2a
hapln1a hmcn2 itga8 klf6a kremen1 lum mdka mmp11a mmp2 pax9 pdgfra prdm5 prrx1b sparc thbs4b twist3 vcanb wls wnt5b yap1
